Organism: Xenopus tropicalis
Source: Gene Ontology annotations
Aspect: molecular function
Evidence codes: IEA electronic annotation

Genes annotated directly (1):
- galr1: enables, IEA

GO term: galanin receptor activity
Combining with galanin to initiate a change in cell activity.
Identifier: GO:0004966
Parent terms: is a neuropeptide receptor activity
